Organism: Homo sapiens
Source: CellMarker 2.0
Tissue: Blood
Condition: Peritoneal carcinomatosis

Marker genes (1):
- CD68 (CD68 molecule): experiment (PMID 31171626)

Cell type: Pan-macrophage, Blood, Peritoneal carcinomatosis
Papers: Multiplex profiling of peritoneal metastases from gastric adenocarcinoma identified novel targets and molecular subtypes that predict treatment response. Gut 2019 (PMID 31171626)
